Factor: E2F8 (E2F transcription factor 8) (part 4 of 8)
Species: Homo sapiens
Database: GTRD 20.06
Method: at least one ChIP-seq meta-cluster of the factor in the promoter, -1000 to +100 bp from the transcription start site

Bound genes, continued:
ZNRF3, GALNT6, MT1F, CD209, ZNF680, AL355001.2, SYT4, FANCA, KRT7, PDIK1L, AVPR2, IAH1, DLL3, LOC100420800, Z93241.1, MMADHC-DT, SLC25A37, DUSP6, Z97192.1, PBRM1, HSD52, LINC02410, AC009108.3, PLA2G15, ZNF767P,
SCAI, SOD2, LOC100130268, GPR150, OSER1, GPR183, WNT5B, TCAIM, CMAHP, ENSG00000231170, SLC34A3, LOC124902013, FHL1, COA8, MIR4757, SCHLAP1, MPLKIP, GRPR, SELENBP1, OR7E47P, TIMELESS, TRIM38, AC090948.1, RPA2, ABCD3,
CCAR2, ENSG00000204352, EPHA3, FOS, AC022596.2, SLC25A10, ENSG00000229228, TRADD, CCT4, GMFB, ZNF221, LINC02307, PTOV1, PPP1R12C, TRAPPC3, VWA3B, POGLUT1, IQCK, FBXO42, RNA5SP243, NMRAL1, TRNAU1AP, TUBB8P4, FMR1-AS1, SOX8,
RN7SL364P, MOSPD1, IMPDH1, NSG1, ENSG00000243501, RNU6-753P, TNS3, GNAZ, ENSG00000248515, CDC37, ENSG00000235438, AL162713.1, ENSG00000250115, LMOD1, LOC403312, RNA5SP195, RPL23AP66, COPS8, AC254629.1, DPP6, SRM, BTBD9, MYL5, LINC02907, MRPL35,
EYS, GABRB3, PTPRO, SPATA2L, FBXW7, NUDT3, SPATA41, GPM6A, CLEC5A, ENSG00000225727, ENSG00000215440, AL133551.1, ALB, SF3A3, ENSG00000275157, ENSG00000271654, ZNF571, NR3C2, TPRN, FLT3LG, ENSG00000278876, LINC01972, TMEM220-AS1, FHOD3, TAF8,
AL353622.2, ZFP91, ENSG00000234233, AC005837.4, MIR3130-1, CARD19, ABCA6, ROBO3, MFSD2A, CLP1, AP005137.2, ENSG00000266946, GPC4, KLC1, JTB, SNORD32A, AC016590.1, BOK, MRS2, UNC80, ACER2, ANKRD40, NAAA, GALE, AC010761.5,
IL11RA, MACROD1, ENSG00000277119, CLDN4, SAMD13, SPC25, TUBGCP5, IMMP2L, ENSG00000244239, ENPP2, ACAA2, AIMP2, WDR83, NOC2LP1, BARX2, LOC105371574, LOC124904332, YPEL1, FKBP2, ENSG00000236751, NTSR1, TXN, SYNCRIP, AC010973.2, LINC01703,
LNPEP, MAPK3, MIR3913-1, ENSG00000242444, SEPTIN7P1, DRC7, IL5RA, LOC317727, ATP6V0A2, PEA15, KLHDC3, C6orf62, ENSG00000249149, H3C11, AC006299.1, GDA, CFAP418-AS1, FRG1HP, ENSG00000233313, FABP4, MIR4537, LINC02981, COX6A1, ENSG00000237276, RARRES2P5,
AC018410.2, DTX1, CCT5, ENSG00000253242, SNRPD3, TRIM4, RNU6-433P, NEURL1B, AC010997.3, AC068234.3, ZC3H15, LRRC40, LINC01484, ARPC5, TCP11L2, COQ7, RECQL5, KCNQ1, AC104961.1, PM20D2, VARS2, RPL34-DT, LETMD1, USP2, SNX16,
UQCC5, FCRLA, COMMD3-BMI1, DNAH10, FEZF1, AL122008.1, ENSG00000255339, RNF13, RGS17, HSF2BP, TMEM38B, LEF1-AS1, BORCS5, DQX1, ENSG00000236065, ENSG00000277511, C10orf67-AS1, UBE4A, BTRC, ZBTB40, PNOC, PTPN2, HIKESHI, HS3ST1, ITPR2,
RPL37, ZNF772, CCDC13-AS2, ENSG00000244036, MIR3145, ENSG00000228459, APPBP2, CRYL1, ACAP1, BCL2L12, HAR1B, AC100835.1, TIMD4, LOC105374235, DRD3, NAGLU, TRAIP, CIP2A, ARFGEF3, TSPAN33, SRSF2, LILRB3, LOC124902537, ARHGEF1, MAPK15,
ESRRB, CREB3L2, STRA6, RPL38, PHLPP2, MIR3663, LARGE1-AS1, PPP4R2, ENSG00000170919, OLFML2B, NUCKS1, LILRA2, SH3TC1, RAB17-DT, SRSF8, GPCPD1, LENG1, ENSG00000225487, AC084125.4, STK36, MIR3147HG, GTF2A1-AS1, TESPA1, NCR3LG1, RRS1-DT,
SSBP4, LOC105369908, ENSG00000270419, SLC49A3, ZKSCAN3, STAG3, TMEM114, ENSG00000271418, ENSG00000178882, TROAP-AS1, ADAM19, ENSG00000197943, SRRT, ILDR1, SLC14A2, ENSG00000256448, TMEM59L, LINC01348, RN7SL741P, SLCO3A1, ZC3H11A, ENSG00000115239, PEX5L, INHA, ZNF107,
GSN, CHMP4B, ENSG00000260976, AL138831.1, ENSG00000279584, TAL1, KLK4, REG4, ZBTB25, ELANE, INKA2-AS1, HPS1, ENSG00000267750, PPP3R2, NOP14, MIR145, ENSG00000254552, PSMB8, GDPD5, MT-TL2, DIMT1, CDCA7P2, PAX3, IRF8, EFNB2,
CALB2, ENSG00000281359, ENSG00000252139, LINC01970, LINC02875, FASTKD5, ARF5, AC243829.1, RPUSD4, DDX18, ENSG00000278334, SLC25A6, ENSG00000258599, PICK1, ICE1, PDZRN3, ENSG00000253798, ABCB6, RNU6-912P, LDLRAD4, GLA, AL604028.1, RNU6-927P, CDC27, VTRNA2-1,
RPL17P36, ARHGAP10, YWHAB, KRT18P59, DDX3X, ZNF280D, CEP162, AP006621.1, FLRT2-AS1, EPCIP-AS1, ENSG00000233396, LOC105373496, RNU6-975P, LHFPL3, ANKRD17, VPS41, MIR4634, ST8SIA3, DPY19L3-DT, WBP4, LPAR5, DHX33, ENSG00000277288, NSMF, SLC4A4,
CASP1, THAP3, PRR5-ARHGAP8, ASB16, ENSG00000224358, RCC1L, CT62, ZFYVE26, LINC02944, CRAMP1, ZNF818P, TRPM3, PDAP1, SMASR, CAPN2, HYLS1, KRT17, ENSG00000267518, ZNF460-AS1, COL12A1, MEAK7, HTRA2, NXT1, ZNF878, AC009065.7,
STARD10, LINC01465, ENSG00000277831, MIR3131, NOD1, ANXA3, C19orf48P, STIMATE, LINC00682, ATP6V1C2, LDOC1, APELA, AC006157.1, PCDHGA11, SLC26A11, ENSG00000279901, AC009950.1, ZNF658, MIR6729, CUL9, ENSG00000234678, PDLIM7, NOG, CSE1L, OR2B4P,
RNU6-1161P, CEP85, MIR548X2, LOC124903931, EMC2, ZNRF2, PCGF5, ZNF721, AC135166.1, AC010271.2, RCN1, PTCRA, MAX, C1orf35, CRK, AC005609.5, MTLN, MED15P3, GPR68, PARP8, C11orf71, XPOT, DZIP1, PEBP1, SERTM1,
DECR2, ENSG00000248122, CHMP7, MLH1, FAM120AOS, HIF1A, DESI1, CEACAM5, LRRC36, CUL4B, DHODH, MUTYH, SAMD8, COP1, CFL2, ADAM10, CTNND2, PLXNC1, CEBPG, C14orf180, STAT3, ONECUT1, AC087164.1, KAT6A, ENSG00000224220,
FAM87B, ERMN, LINC00652, BTBD1, NKX1-2, PSMA1, TMEM38A, LOC101927708, GJA3, SON, RAET1E-AS1, PDXP, IFNA8, KRTAP5-AS1, ZMAT5, B4GALT4, THADA, LRATD2, ARMC10, MCF2L, ZNF609, ABCD1, ENSG00000204429, RNF32, PSTK,
ENSG00000264527, SZRD1, ZNF765, XYLB, SMIM19, HAUS2, EXOSC5, PUS1, ENSG00000270570, UPK3B, MTSS2, PDPK1, GAB3, MLXIPL, KANK3, RB1CC1, ENSG00000261884, TRBV12-2, DCTN2, MGME1, ARMH3, STX11, GALNT18, TYROBP, EFHD1,
LOC105378798, CNPPD1, ENSG00000260861, SARNP, ENSG00000277782, NADSYN1, AL662791.1, CREBZF, BCL2A1, GUF1, ST3GAL6, RNU5A-1, RAP1A, SUFU, RIPPLY2, IPO5, MTNAP1, DHX35, AC084756.1, UBAC1, CFAP46, CAP1, FLNC, KIZ, CTSA,
SPIDR, RAB27A, PCMTD1, AL603832.1, CXADR, DPY19L3, NIF3L1, RNVU1-27, MSH4, AL162311.3, DNAJB12, DENND1C, ITGA7, TTLL10, PUS10, ENSG00000237879, NSFL1C, PLIN3, LOC105371401, TP53, MRPL9, HMGB3P22, TRIDDENT, MYO1E, AC009955.4,
ENSG00000250159, ENSG00000229400, ZNF614, RNU5A-8P, NPW, ENSG00000251569, AL359921.1, DHX15, ZGPAT, MIR5087, CEP120, TOM1, SQLE, AKIRIN1, KIF4A, ENSG00000257379, HLA-F-AS1, COL7A1, RTN3, AL031665.2, STRIP1, AC115102.1, RPL34P5, PGP, TADA2A,
ENSG00000256966, ENSG00000269755, TYK2, CAV1, LRWD1, RASL11A, AC048341.2, U2SURP-AS1, MTX2, NDUFA13, LONP1, ADNP-AS1, TSC22D1, SNORD33, PRICKLE1, DGKB, SLC43A1, STAM, ENSG00000279446, CPB1, GNPDA2, IQSEC3, P3H4, ZNF485, EMP1,
NOL12, ENSG00000248539, ENSG00000280359, ZNF766, AC119427.1, MAP3K5, ZNF20, TIMP1, AC005383.1, TCEAL4, ATP5F1C, CLEC1A, EID2B, TMEM8B, BSCL2, LINC00028, hsa-mir-423, KRABD3, CRNKL1, MT-TS2, ENSG00000262099, TSLIG2, MCCC2, MCFD2, FAUP4,
LMX1A, AC116025.2, ENSG00000282501, MRPL12, STAU1, C15orf61, AL161668.1, ENSG00000283138, LSP1P4, WIPF3, RHD, SLA, UBB, STUB1-DT, ENSG00000274874, ENSG00000249786, MIR1-1HG, TBC1D22B, ZFP37, ANGPTL6, AC007114.2, NFATC1, SNORD58B, CCDC177, TNFSF14,
FAM174C, AC091820.2, HEATR5A, CFAP99, JAK3, THY1, PIP5KL1, GRIN3A, ACTR1B, TTC39DP, MEIOB, GGCTP1, N4BP2L1, MS4A6A, LINC00881, RAPGEF2, IFITM2, SNORA21, FBXO46, NOA1, RDH11, ATG4C, DENND2B, ENSG00000282840, AC245014.3,
RABEP1, RPUSD1, RCAN3, SUN1, MED1, TRPV1, LOC100506235, AL162591.2, MTCO3P43, CENPC, TMEM115, DNAI7, AC138230.1, P3H2, TRAV36DV7, FLJ40194, SNU13, AL138995.1, ENSG00000234688, PARPBP, WIF1, ENSG00000260537, TARS3, GPR176, SDCBP2,
LENG8-AS1, AFG3L2, ENSG00000255138, NRARP, ENSG00000253698, PLPPR2, ANKRD13A, CSF2RA, LAPTM5, ZFAND1, TMLHE, PLPPR5, AC136475.4, DAAM1, ENSG00000248092, ENSG00000235944, RAB22A, ZFTA, DCAF5, WASH3P, EML2-AS1, LINC00886, AC097639.1, ATXN7, AC027307.1,
ZNF764, RAG1, ARSB, RHOJ, YARS1, NLK, HMGCR, MDGA2, Z93930.3, ENSG00000232265, NHEJ1, ENSG00000233639, AL034428.1, SNORD27, AC016588.1, TRAPPC4, OPLAH, ING1, GNL1, ENSG00000267121, CANX, PPM1J, SNX17, MEGF9, PHACTR3,
AC018690.1, ENSG00000270332, AL645608.4, SARM1, KRTAP16-1, SREBF2, NPL, SHFL, LOC124904522, TASOR2, AC105393.2, VPS13A, RNA5SP514, MIR212, EDARADD, CYBB, IL17RE, MED28-DT, WDR35-DT, FBP1, KIT, RERG, RPS25P10, EPS8, AL160291.1,
LDB1, AC112236.2, MLXIP, H2AZ2-DT, LINC02673, ENSG00000225969, PLAC9P1, WSB2, PAX5, FADS6, GLI2, AC006947.1, S100B, PKM, ENSG00000266101, PRDX6, CRTC1, EVC2, RNA5SP146, PLIN5, FASN, MESP2, AC104365.3, PRDM11, NOTO,
ENSG00000187534, AL391863.2, C8orf88, NLRP6, FNDC8, LINC00336, EOGT, SSBL5P, CEBPB-AS1, RHPN2, IL20, AP3S2, ENSG00000254887, ZNF420, AMMECR1, CATSPERQ, LOC100422225, MAP3K4, DEUP1, ENSG00000254181, ENSG00000235079, ENSG00000156273, RAB26, ENSG00000262633, P2RX4,
ETNPPL, AC137630.3, MYOZ3, RPA3, ZFP90, MIPEP, UHRF1, SERPINB13, NOX4, TCF7L1, CARMIL1, ESD, G0S2, TMEM119, RELA, CDK5R1, MIR574, LOC100287808, SLC4A1AP, SEPSECS, MADCAM1, AP000282.1, KDM1B, SIPA1L1, IFT74-AS1,
NNMT, ENSG00000145979, COX10-DT, CRYBG1, ECEL1P2, ENSG00000279488, AC139792.1, ENSG00000226054, TUBB3, ZNF480, AC016831.1, ENSG00000267676, ENSG00000277922, EHMT1, CADPS2, ENSG00000260018, TEKT2, ENSG00000233836, ARID2, ENSG00000248693, ITGB1BP1, SSPOP, UBQLN1, ANKAR, SDHAF2,
SLC6A4, ASCC2, H3C7, CCDC85C, SNORD1C, GLIPR2, ENSG00000265342, IGHE, LINC00629, MTND1P15, MRPL16, AL357033.3, AC100827.3, BCAN, METTL17, NFIC, TMEM140, PSME1, RAPGEFL1, ENSG00000269516, NQO2, ENSG00000261831, ENSG00000277809, POLR3C, AC009133.3,
MEMO1, ENSG00000228976, LRRC37A6P, ENSG00000225675, OXNAD1, EP400P1, TAF9B, EXOC2, NDUFS3, PANO1, ENSG00000251135, MIR27A, TOMM70, SLC5A3, ENSG00000235280, UGT3A1, ENSG00000229792, ZNF460, NCAPH, LINC01775, CALD1, PARD3, KCNJ15, MGAT4A, CARMIL2,
MCAT, DBN1, MBIP, HEY1, AQP4, CUTC, NUDT13, ENSG00000271013, HLTF, RAB29, ENSG00000242814, ENSG00000276087, EDN2, SYTL4, AC010223.1, CITED1, SLC35E1, ENSG00000273724, ENSG00000259564, ATP5PD, ZNF7, SYT10, AC083880.1, SLC41A1, CCNI,
GOLGA8N, TENT5A, NDUFA5, LOC100128770, YBX1, LINC00309, GALNT7, YIF1A, STC2, PPP2CB, BEST1, STK17A, SMC1A, SULF1, ENSG00000269026, PPIL6, IL1RAP, AC062004.1, CCDC28A-AS1, AGBL4, PTK6, MIR4536-1, C2CD4C, SPECC1-DT, RPL7A,
LOC124904242, DMRT2, ENSG00000268849, ARHGAP15, AC068672.3, TTC39A-AS1, ATPAF2, RNU6-933P, ANGEL1, AC004080.4, AC005256.1, MIR1915HG, ZNF622, AP000879.2, AC018697.1, RADX, ADAR, AZIN1, RPL36AP17, ODAD1, LRP4-AS1, SMOX, LIAS, ARL5AP3, MERTK,
IQCB1, CNTN1, FGF5, ENSG00000273129, CIC, TMEM201, LCMT2, ATP6V1A, FER1L4, DCUN1D2, AC090115.1, SLC52A2, ENSG00000273299, ANO3, AL356311.1, LBX1-AS1, AC010336.2, MTHFS, PTCD3, PLPP5, RIT1, ARHGEF38, ENSG00000283220, CARS1, BORCS7,
TCEAL1, ENSG00000229120, ENPP4, DTYMK, ENSG00000279930, ILF3-DT, ENSG00000279925, BBS12, AL096828.1, TLR1, GAPT, ENSG00000229836, PHF24, TMCO4, ZNF214, ZFP62, AL161421.1, MRPL27, EP300, INTS9, ADAT1, ENSG00000259242, H2BC17, IRAK1, AC009495.3,
RAB11B-AS1, CRBN, LINC00606, SMG1P3, ACBD5, FDX2, DISP1, FHOD1, EEA1, LINC02142, STIMATE-MUSTN1, MAK16, SBNO1-AS1, GIN1, KBTBD8, RNF175, LLGL1, RGS6, SEMA4C, PGAP1, TST, GBA1, ENSG00000267618, MKS1, CST7,
B4GALT5, RNF227, E2F8, PRMT5, CPSF1, ATP6V0C, IFT57, CNNM2, PAN3, AC093159.1, CES2, ENSG00000237130, SEC61A2, GTF2F1, PKN1, ZNF570, ENSG00000262879, COMMD6, ZMIZ1, MTCO2P18, METTL14, HIVEP1, IER3, ATXN7L3-AS1, NOC4L,
AC073530.1, LOC107984643, RAB9A, RNU6-1209P, LINC02218, C22orf39, CACNA1G-AS1, ZDHHC4, AQP1, PGBD4, SMIM10, TRMT61A, AC005225.2, ZNF2, ENSG00000282024, RPL39, CFAP20DC-AS1, ZFPL1, AC092811.1, IFI35, YIPF2, TRAPPC10, ITGB4, SNAPC1, FBXL4,
ENSG00000283234, ENSG00000268061, TMBIM6, SLC10A3, ENSG00000254687, PNN-AS1, PDXP-DT, LRRK2, MIR532, ARPC4-TTLL3, ENSG00000279281, ARL17A, MORN1, RALBP1, NKAP, ENSG00000261242, ENSG00000279689, ECRG4, PRPF6, AC015871.4, ENSG00000263307, FTH1P10, DNAJC9-AS1, AC044849.1, HNRNPA0,
PKMYT1, FAM133GP, ENSG00000215146, PELI1, SH2B3, PGBD5, RPLP1, CDKN2C, ENSG00000205018, CORO1B, HEXA, ATP13A1, CTB-30L5.1, CALHM6, CMTM8, SPCS3-AS1, ENSG00000278875, IGF2BP1, PPP1R17, ARPIN, SFTPC, Z97989.1, IARS1, HLX, MIR7156,
LOC124905013, GLYATL1-AS1, TBCK, AMH, AC005005.3, MCEE, DUSP11, BPNT2, RBM48, IDH3B, AC100803.3, AC133644.2, MAP4K1, BCO2, MMRN2, OSTN-AS1, ZNF43, LCMT1-AS1, ZNF24, ZBTB17, TGM2, XRRA1, PCDHGB6, RNU6-663P, AGRN,
AL136295.2, AP003119.3, IL13RA1, LGR4-AS1, ULBP1, CYFIP1, LINC00165, AC124066.1, ENSG00000250166, DLD, DNASE2B, LINC01619, TESC, NEAT1, SLC9A2, AC005920.1, NAB1, RPS6KA2-IT1, ZCRB1, AC005379.1, EIF3J-DT, TOP1MT, OTUD6B, MRPL17, C1QA,
NCOA1, ENSG00000268858, RPL17-C18orf32, FAM89B, FBXO9, EPRS1, RPL12, HAPLN3, AC105105.1, LILRA5, RNF130, AP003306.2, SH2D2A, SLC39A7, PHACTR1, CDKN2B, AC137630.2, TTLL5, ENSG00000234699, AC013452.2, ENSG00000257531, CPEB2-DT, ACOXL-AS1, MYO19, PRKG1-AS1,
ENSG00000237074, RGS9, GPR137B, CLDND1-AS1, AC103702.1, AC145207.2, NAGA, SLTM, ENSG00000120709, GEM, LINC01359, ZNF592, PSMA5, C17orf100, FNBP1, TUBA3FP, GUSBP12, POLRMT, APIP, TRUB2, MIR7-2, NOTCH1, CKM, PLEKHA8, SDAD1P1,
DTD2, KLHL12, ANP32B, TTC41P, KLHDC1, ENSG00000204791, LRRC42, CRYZ, LENG9, KRT77, PCDH9, SELENON, AC008268.1, SPATA1, DOCK5, ENSG00000224418, URI1, ENSG00000260350, FLJ30679, ZFP36L1, AC010319.3, MIR2115, AC104662.2, AC121761.2, CFAP47,
CMC4, MOV10L1, IDO1, PABIR2, GCC1, SOCS2-AS1, ZFYVE21, CISD1, PELATON, EMX1, ATP6V1B1-AS1, ENSG00000237854, ENSG00000249522, MACF1, CRELD1, DEPDC5, TRIM31, SPINT2, AC092078.1, HNF4G, ENSG00000267446, AC009086.2, PCDHGB2, SMTN, EHD3,
HOXB3, ARL6IP6, VPS13C, OSTCP3, BMP6, PPP5D1P, AGAP1, MLEC, GBF1, FBLL1, RCOR1, ARMC9, AL596094.1, FRAS1, KIF18B, RBM22, RNA5SP470, AC055811.3, TAGLN2, MAGOH, CACNA1E, RAB33A, AC009955.3, AC011461.1, PROCA1,
HEATR6, ELMO2, HSPH1, CPT1B, MIR4713HG, PSMG1, ENSG00000260882, LRRC25, CCDC136, OSBPL6, ENSG00000267751, ENSG00000235058, PGAM1P5, AC012184.1, GPC1-AS1, OSBPL10, ENSG00000273046, GRM7, XG, MARK1, ENSG00000259996, BBX, TGFBI, POMGNT1, DOK1,
ENSG00000259060, TMEM63A, AC116913.1, ENSG00000235189, ZNF599, LOC105376892, ZBTB10, MTA1-DT, RNU6-1256P, DPAGT1, ANTXR2, TNRC6B, FMOD, ENSG00000230530, ENSG00000273179, PEAR1, ENSG00000280494, UGDH, SMARCAD1-DT, CAPRIN2, BICDL1, DPYSL2, STAMBPL1, LINC00968, PALM3,
KLLN, VN1R51P, NHSL1, MTCYBP18, LOC101929488, ENSG00000237974, DYDC2, VAPB, TWSG1, ELK4, RAP2A, LOC101927143, ENSG00000258457, AC011484.1, ETNK1-DT, ZNF563, GPRASP2, ENSG00000257830, ENSG00000273270, ARL6IP5, ADCY3, FAM88B, RNGTT, GPC3, ELAPOR1,
MYL4, ZNF224, C2CD3, MEX3A, FGFR1OP2, SEMA3D, SLC9A9, DHX30, ZNF8-DT, RFT1, ALDH3A2, OLR1, LINC00200, NOL4, CPS1, ENSG00000235021, EGLN2, ENSG00000257921, CRTC3-AS1, ENSG00000271611, CTTNBP2NL, AL355803.1, SLC25A33, STK10, ENSG00000226664,
FLOT2, ENSG00000223012, G6PD, ENSG00000232208, AL132655.3, SHC1, RNU1-151P, CIB1, ATXN1, H3P1, AL592494.2, ENSG00000226133, NAP1L2, TENT4B, SLC27A3, CTNNB1, LINC02532, ENSG00000260352, AC002128.1, MRLN, MNX1, NSRP1, ENSG00000228512, SPRYD4, LOC100419293,
SNORA26, NBPF9, MPP2, MAD2L2, EML1, HLA-DMA, ELOBP1, AP3M2, ENSG00000269243, PRSS21, ITGA4, TBX15, ENSG00000233008, MET, ENSG00000236341, RNF215, CRHR1, CKAP5, ENSG00000254262, AC125807.2, CDH16, RNU6-828P, CFAP54, ENSG00000272931, MARCHF6,
SHC4, EYA1, SYTL2, PGAM2, AL158071.4, AIFM3, RNU2-51P, RPS6P10, KIRREL3, NANP, ETFDH, TTC36-AS1, GPAT4, PEX39, CIMIP6, NXPH3, FBLN1, AMIGO1, CASKIN1, LRRC34, SPINK2, HGF, LINC02517, RNU6-263P, ENSG00000235581,
ENSG00000248916, CGB7, ZNF154, RNF185, TBX4, SPX, CD22, SMG1, MZT2B, FAM110B, ENSG00000234076, RPLP0P2, IL9R, TECPR2, LOC124903750, ZNF200, PELO-AS1, ZNF524, MPIG6B, NIFK, SACK1A-AS1, CCDC8, AC011410.1, YAE1-DT, MAP2K4P1,
LOC124902847, DLX2, RGS3, OIP5, MRPL53, NTMT1, FGF8, MCM9, MED12, PPP1R13L, PSMD14-DT, SSU72, ENSG00000267110, C2orf76, MORF4L2, MYCBP2-AS1, KRTAP4-2, PANK1, MIR4749, APOBR, LOC100419977, TANAR, AC080188.1, SNORA78, KCTD6,
WFIKKN1, KAT7, CCDC33, PRUNE1, ZNF416, AC087612.1, SV2B, TLK1, MESD, ACADVL, RNFT1-DT, GDAP2, CCDC122, AC009107.1, MT-TW, KATNA1, RBM42, ASXL2, ENSG00000255760, AL365356.4, SCG3, PTGER4, AC007029.1, IRF9, GNB3,
ENSG00000124224, MIR130A, DDX21, STYX, PER1, TMEM150B, AC139149.1, MIR221, TMED9, AC008750.5, C21orf58, NRGN, SNORA24, ENSG00000171570, AL031714.1, GRHPR, CC2D1A, DDAH2, PSME3IP1, TMEM218, COX7A2L, GEMIN6, AL049597.2, LINC02572, FOXD3,
ENSG00000236307, C18orf54, ECT2, ENSG00000249679, CLTC, ENSG00000233720, RAB11A, SPON2, PRECSIT, RAB31, IRAG1-AS1, CFAP77, TMEM91, GRAMD4P8, SDK1, CR1, BMS1P4, HDHD2, SOX30, AC027682.4, AAGAB, CREB3L4, PRADC1, ANKRD63, CHL1,
UROS, ENSG00000279711, RNF8, PARN, ENSG00000283147, BACE1, STX10, CCT3, PLCD1, AC084125.1, ALG9, STN1, ENSG00000219891, ENSG00000250519, LMBR1L, TRIM35, COPS4, ENSG00000259747, AMZ2P1, MNMIP1, ENSG00000272104, GATB, METTL21A, PGF, AMMECR1L,
ENSG00000224372, KIFC2, UBE2I, AP001496.2, ENSG00000273432, CNOT6, ERCC6, LOC117779438, MIR152, SYCP2, SLC38A12, CTC1, INTS13, LINC02453, ENSG00000278778, CASZ1, OGFOD1, SLC25A27, ENSG00000247317, FMNL1, CTDP1, MN1, ENSG00000245750, HK2, CBR1,
LMBR1, XPNPEP1, ENSG00000254502, IL1R1, RNU6-170P, ARL3, LOC115308161, ZNF264, WASHC3, HSD17B6, PIGN, KRTAP5-1, MRPL42P6, POPDC1-AS1, CDKL4, RGR, ENSG00000228737, AL592166.1, ENSG00000236711, SUGT1, ACTR8, PPP2R5CP, FAM177B, ENSG00000272645, TRAPPC6A,
RHPN1-AS1, MOB3C, SPOUT1, MOGS, SUSD6, ATP2B3, AL110115.2, SS18, AC009779.5, OPRK1, ENSG00000226856, ENSG00000271100, ZNF879, ZNF860, LTB4R2, AL359551.1, ATP6V1B1, SLC26A1, AL353813.1, RNF24, AL160313.1, CCDC74A, IFT43, RNF111, SELENOM,
IGHJ4, HAGH, QKI, ENSG00000269800, PLCL2, CDC14B, IQGAP2, GCNT1, DHX37, EED, AC123912.2, REXO2, WHR1, CFAP68, RNA5SP532, MMP17, ARRDC1-AS1, AC008115.2, HMGB1, ENSG00000233730, TASL, AC118755.1, BAK1, PRICKLE4, NEK3,
ALKBH6, MRPL39, AC090983.1, USP38, ENSG00000277142, ENSG00000261431, MTCO3P2, PLA2G1B, MIR365A, FCHSD2, STX12, OR4X1, U2AF2, ENSG00000280040, SIRPB1, ENSG00000271943, BNIP3P11, SCMH1, RUVBL2, AC104506.1, RNASE13, IGFN1, ENSG00000137843, ZNF596, HECA,
TMEM243, HNRNPD, RNU6-1040P, PSTPIP1, ENSG00000258285, DUSP3, ENSG00000264057, TMUB1, DKK1, ENSG00000263212, ENSG00000244879, IMPG2, HBEGF, VPS13B, PATL2, CEP128, MFSD11, PRR23B, AC103855.3, ENSG00000233797, TACR2, RAB5IF, ENSG00000106540, AC019211.1, HOXA4,
TNFRSF19, RNVU1-6, AL360181.1, SERTAD4, ENSG00000277852, RNU6-63P, UBAP2L, H2AC10P, OR2I1, SRARP, ENSG00000272192, ENSG00000228144, SLC13A3, RNU4-2, AGO4, B3GNT2, H2BC12, AC097724.1, ADAMTS7P4, HEPH, TNK2, WRNIP1, TPM4, SLC67A2, PLA2G4D,
NBPF25P, ENSG00000248767, ENSG00000225582, SEPTIN7-DT, AC104472.1, ABRAXAS2, LOC124900398, ICAM5, MCM3, EIF4G1, CEACAM1, TMEM9B, DLEC1P1, ZMYM3, ENSG00000230138, PDPR, CLCN2, AC137579.1, NUTF2, ENSG00000253800, CDK18, LPAR1, RHOG, SATB1, ARHGEF18,
ENSG00000255642, MT-ND2, PSMD12, RNMT, SLC27A5, CC2D1B, LOC101927687, CAPN13, BCL2L1, PARM1, AC027682.6, ENSG00000242094, CEBPE, CCDC185, TIGD5, SEMA6C, KLHDC10, ARFGAP2, DUX4L19, AC008494.3, RCL1, SATB2-AS1, TAMM41, KLHL21, ZFHX3-AS1,
NAT1, LOC100419058, DDX11L5, FSTL4, OTOR, ELOVL6, MICU2, CAPN7, LOC100130357, MIR6835, ENSG00000282897, AL513320.1, PHLDA2, TOPORS, HMGCS1, RN7SKP34, MIR5584, RNF180, BHLHE41, EPM2A, KBTBD6-DT, RNU6-742P, MASP1, ZNF84, CMBL,
MAN1C1, TMEM204, ENSG00000197536, UBASH3B, ENSG00000223509, AC127496.5, POLR2E, LOC105370777, ENDOU, ENSG00000279840, AGAP2, EHD4, ENSG00000283590, TFF1, UBR7, RBMS3, ZNF233, GRAMD2B, ELOF1, AP000235.1, INSR, ENSG00000277486, ENSG00000279567, GUSBP2, FHDC1,
CRYBB2P1, CFAP95, PDE1B, BLZF1, ENSG00000260338, LOC284788, AC011445.2, ENSG00000275630, PRRC1, MANSC1, ENSG00000224616, PVALEF, GTF2I, ENSG00000215154, ENSG00000273654, SNAPC3, ENSG00000235042, RUNX1T1, MED30, ENSG00000256028, TAFA2, AC108136.1, GCNT2, LINC00304, NEK2-DT,
FAM9B, EPS15L1, MED16, AC074286.1, LMNB2, CCDC112, NRBP1, ENSG00000139323, SIGLEC15, ENSG00000237873, AC000403.1, C12orf57, NDUFA8, EPB41, WDR4, SNHG12, BOD1L1, FXYD6-AS1, ENSG00000279422, ZNF99, FCAR, GARS1, RPS13P8, GPATCH11, RNF4,
DHX36, ENSG00000179277, PTGIR, CD8A, AL158835.2, OR11K2P, MON1A, CCDC93, HAPSTR1, THAP10, ENSG00000223799, MAP2K5-DT, SPAG5, TENM3, AL645939.4, OSCP1, MIR6759, MTR, CAP1P2, OGT, PCDHGB7, TRAK2, ERN1, LOC107985101, ENSG00000271022,
RAD54B, RANBP6, PAGE3, ELOB, KCTD20, DNASE2, ENSG00000261197, WIPF1, PLTP, MAP9, NPAS1, SLX9, SIX1, LOC101929538, AC005288.1, ADAM22, MGRN1, RNU6-399P, CRISPLD1, SACM1L, CDK13, AC136475.5, VEPH1, RASSF3, SCARA5,
PLXNA1, SNRPA1, HCCS-DT, TNFRSF6B, FTCDNL1, NKX2-8, RPF2, ENSG00000217643, SDF2, WHRN, UBE2M, SPTLC2, SH3GL3, IGKC, ZNF141, NUSAP1, GFOD3P, PARD6B, AC130371.2, VNN3P, AC010997.2, BEGAIN, MIR3173, BTNL12P, CEP89,
BLNK, LINC01535, MTCO1P14, ISLR2, ADAD2-AS1, ZNF528, CCDC90B, ENSG00000230910, MDP1, ENSG00000253841, CUBN, MIER2, SLC2A1-DT, P2RY11, WDR25, ZNF550, SERP1, ZMYM4, ENSG00000257648, AC051619.6, LINC02777, MIR1297, COA5, B4GALNT1, YJU2B,
KCTD8, GTF3C1, LINC02274, AC005920.4, NHLRC3, ENSG00000251209, GNG13, AIM2, RNU4-71P, LINC02304, UBAC2, SLC22A17, TM9SF4, MTFR1, RBM18, PSMA3-AS1, SPPL2B, KCTD10, SF3A2, ENSG00000234521, NUP50, BSN, TRIM15, BBOX1, SCAMP1-AS1,
EIF3H, ENSG00000254427, PRELID3A, PSMD10, EEF2K, PHLDA1, LINC02730, ARL13B, SOHLH1, MAP1LC3B2, SCRT1, OIP5-AS1, RNU6-1203P, NR2F1, GDPD1, DYNC2I2, AC005580.1, HLA-E, AC026202.2, PPP2CA, TUBB4A, COPS6, SSU72-AS1, ADCK5, BCL9,
TAX1BP3, BTN2A1, RHOBTB2, CPSF3, ENSG00000263963, MRPL38, NEMP2, ZNF155, PIGS, TRAM1, DNAH14, ENSG00000267185, LOC105370947, NES, TMA16, RFFL, RSRP1, HGD, CD19, METTL18, INPP4B, PRRG2, EXOC1, SDCBP2-AS1, ENSG00000248222,
FAM86KP, C20orf203, RNU6-484P, BCAS2, RNU5F-1, OR52E8, RLN1, FAT3, PLSCR4, LRP2, FAM168B, ENSG00000226419, JUND, YPEL3, OAZ2, JUN, AC119396.1, ZNF225, ENSG00000259108, RPL26, HECTD3, XKR7, KIAA0232, ENSG00000254119, AC136475.8,
ENSG00000273142, SUMO1, USP15, RN7SL382P, ANKRD49, TFAP2A, NXPH4, PCID2, CNOT4, EGFLAM-AS1, CEP131, DRC11, KDM6A, ENSG00000223749, GAB1, RIC8A, CENPN, CFAP96, LGR6, BRD2, ENSG00000279393, TADA2B, ENSG00000231302, METTL2A, WASF2,
MED20, TFF3, AC145207.1, CLHC1, PGAP4, CCDC57, XIST, TMEM63C, RNA5SP440, ZNF430, CMPK2, MIR502, UCK2, AL031123.2, CRKL, SNORA70, LOC105371773, SAP30L-AS1, DIRC3, NKX6-1, ZNF316, AC012615.1, ENSG00000235494, ZNF81, HOXA1,
RNU7-194P, ATP5MK, RICTOR, ADAMTS19, ADORA2A, PLEKHG6, TMEM158, FKBP1A, FRMD3, TAF6L, RPS26P9, ARHGAP19-SLIT1, ARAP2, ENSG00000260285, RNA5SP250, AL157832.1, TRA2B, AC007881.2, MIR30B, ENSG00000225173, PMEPA1, AL138831.2, ANKRD13C, DRD2, POLR1F,
LINC00462, CBLN1, ACOT9, PRR36, ST7-OT4, LINS1, PDIA6, ZNF536, MRPL14, BRD9P2, AL157762.1, PIM3, ENSG00000227097, PNRC1, ENSG00000275315, LRRC72, KRT89P, SPACA6, GIMAP1-GIMAP5, LINC03002, ENSG00000249423, CNRIP1, LARP4B-DT, ENSG00000225720, RAB13,
LRRFIP1, GSAP, MIR4479, LOC124900377, BTN3A3, WDTC1, ENSG00000280046, SLC38A10, PODNL1, AL356310.1, LINC01159, NFAM1, AL136985.1, RSL24D1, ENSG00000244682, ENSG00000270149, ENSG00000234775, ENSG00000214354, CYSTM1, RNU6-1079P, UCHL1, COX6CP7, CDCA5, AC010969.1, KCNIP2,
KIF20B, RN7SL607P, H2BC18, PGS1, GS1-24F4.2, PPP1R1C, ENSG00000228274, ENSG00000229473, PYCR2, FBXO17, ENSG00000260870, SLC25A29, EPPK1, ENSG00000258815, UNC93B1, C1QTNF6, AC027801.1, RALYL, A4GALT, ZNF415, MRPL15, GLI3, SOX5, PURPL, RC3H2,
RBM15-AS1, TRIM36, RGS1, AC144450.1, ATP8B3, ABCA3, LRIG2-DT, HOXC6, MATN3, SULT6B1, RNU6-117P, PPARGC1A, RIF1, RPS6KA4, ENSG00000174840, HEXD, ENSG00000269038, CALCRL, OGFRL1, ENSG00000280186, LINC01409, GOSR1, ENSG00000272734, TMEM150A, HOXA6,
SMIM26, AP5M1, POU4F1, HESX1, ENSG00000253853, AC087289.2, IGLV3-7, CILK1, SLCO5A1-AS1, ENSG00000256852, SNAPC5, ATP2A1-AS1, TNRC18, ENSG00000282836, LY75, NPR1, YARS2, ENSG00000233937, TCIRG1, MBNL2, ZNG1B, ENSG00000226004, CCNF, CDK9, ENSG00000231513,
ARHGEF26, ABCC12, RAMACL, CFAP43, ZSWIM2, TMSB4XP4, ENSG00000148362, SIGLECL1, ENSG00000271855, EAF2, ALDH4A1, ENSG00000224232, LOC105372107, EPHB6, DTNA, WDCP, CS, UTP3, AKAP1-DT, PAQR4, FAM234B, MEDAG, AC005614.1, AC016876.3, GREM1-AS1,
LAMA3, MON1B, DNAAF19, LINC02404, TARM1, GABARAPL2, AC008572.1, ALG10B, KDM3B, PIMREG, IDNK, SLC2A11, ZNF619, EDNRB, MIR4736, LINC00943, TMEM178A, NPEPPS, ENSG00000243993, RNU4-40P, ENSG00000250705, ZNF250, ZNF215, BTN3A1, RHOA,
SSRP1, TUBAP12, THOC6, SH2B1, STAT2, ZNF85, SMUG1, LOC102724877, TTC12-DT, LINC03070, NASP, KSR1, LRRC78P, PEDS1-UBE2V1, SIN3B, LUC7L, TSLIG3C, Telomerase-vert, NXNL2, AC018761.2, LINC00254, SOS1, POU5F1, ENSG00000277320, CCDC30,
AC027801.3, SCP2, KARS1, CCDC149, FHAD1, ENSG00000262001, FBXL15, SNORA74C-1, UGCG, EXOSC10, STMN1, RET, SART1, EMC1, TRAJ18, AL121759.2, AC016257.1, AC004233.1, THPO, FKBP4, DEGS1, HSPB6, ZBTB43, ALDH3B2, NDUFC2,
CHCHD2, CDK15, RBP5, ADGRL1-AS1, LIF-AS1, ENSG00000225401, TMEM120A, ENSG00000270761, HOXA10-HOXA9, SNORA64, ENSG00000236018, AC008667.4, ITGB2, ATAD1, LINC00870, CIITA, TUBB6, MAPK1, ENSG00000276609, RN7SL555P, STIL, ENSG00000260152, CYTOR, BPNT1, PIK3CA,
MEF2D, ARFGEF2, GIPC1, ENSG00000258568, RNU6-1276P, ENSG00000279164, NUF2, TM2D2, MAVS, ZNF770, SLC4A3, HINT1, IFT70B, MAPK9, PDCL3, SESN2, ZNF548, VEZF1, ENSG00000239552, ENSG00000272145, SSTR1, CRACDL, ASRGL1, MYL12-AS1, DCBLD2,
ZNF579, AKT3, AC107886.1, KAZN, ENSG00000260795, KNDC1, MAPK12, HCAR3, ENSG00000231150, CSRP1-AS1, AL353803.4, C2orf15, HP1BP3, CCDC40, SH3D19, NEDD8, KPTN, AC005841.1, HPS4, KIF14, ZNF75D, SNORD45C, KCNE3, SEC24A, GRIK4,
ENSG00000266904, KLHL13, PHLDB3, C5orf52, AC006238.1, SLC5A1, GLMP, LRRC4C, CAPS2, DPY19L2P2, MYADML2, OR10A5, VPS37A, SORCS2, ZNF211, SLC45A3, ZNF254, EEFSEC, RNF39, NBEA, ENSG00000242337, GATA3, RPL9P32, WASHC2FP, HSD11B2,
PCMT1, ENSG00000265798, PRXL2A, CHCHD3, ENSG00000231564, ENSG00000271192, ENSG00000224963, GSTZ1, RRN3P3, ENSG00000242908, CACNB2, RPL23AP71, LTBR, ADGRG6, DIAPH1-AS1, ENSG00000269939, NR4A3, GMNN, ARID4A, EIPR1, LOC102723305, ENSG00000205579, RNU6-942P, HECTD1, CLIC5,
NACA4P, FAHD2A, ENSG00000183308, AC078846.1, SULT4A1, USP6NL-AS1, PALS2, AC021491.1, NPC2, LOC100996792, ZHX1-C8orf76, SNCB, TRIM8, NRIP3-DT, ENSG00000231031, AL138895.1, PRSS1, HSP90AB1, ANKEF1, ENSG00000237938, IKZF4, AP001363.2, ENSG00000282870, TBPL1, FDPS,
AC023200.1, DIAPH3, ENSG00000253186, RTL6, TIMM17A, ENSG00000272694, AL022313.2, TOX, ID2, APEX1, E2F2, TPO, SNX8, SEMA5A, AL162424.1, ENSG00000233547, EIF3F, CDK5RAP1, AIMP1, TAS2R1, ENSG00000249881, TP53BP2, ZBED11, CCDC154, RNF169,
FADS1, SUGT1P3, HDAC8, SH2D6, EIF4H, ADGB, DNAJA2-DT, MAPK1IP1L, ENSG00000280338, CDCA2, DYNLT1, REL, H2BC7, GDI2, WDR6, VPS37B, MRGBP, CDADC1, EGFLAM, ENSG00000258754, STARD4-AS1, TUBB2A, CDC50A, MND1, AL031963.1,
AC091493.1, CAPN1-AS1, KDM5C, ARRDC4, ENSG00000269118, ENSG00000260519, ENSG00000227508, AL136301.1, SLC7A8, AC006487.2, PGM3, TEDC2-AS1, AP005264.4, H3P25, ELF5, ENSG00000251244, KCNT1, CHST7, ENSG00000264070, RHBDD1, MIR129-2, AL645608.5, USP47, LIMK2, NT5C3B,
SLC35F2, SNRPD2, CEP97, PSMC3IP, SLC16A3, TH2LCRR, NPEPPSP1, MACIR, DNAJB2, C1QTNF1, ENSG00000196096, ZNF48, ENSG00000231441, HLA-DMB, FNTA, CHRD, TTC3, ZNF74, RPS27, AC021594.2, LRRC51, ENSG00000268711, GCN1, ENSG00000267145, IL4R,
DNM1L, LAT2, RHBDL1, AC015712.1, MARCHF2, AC092652.2, DST, LURAP1, HIGD2A, CCDC142, ENSG00000203395, THAP7-AS1, ZNF829, STK11, NSMCE4A, AL645941.3, H1-4, LZTS3, MAPK6-DT, SMAD7, CACNA1H, FSTL1, AC007786.2, EMB, NUBP1,
CYB5R4, TSEN15, SLC25A3, INTU, ENSG00000272502, ENSG00000217372, DENR, MAP3K6, LHX8, ENSG00000259641, ZMAT1, CDC26, SNHG31, C2CD4D, RPL21P92, UGT1A12P, GJB2, ACADM, MSL1, SDF2L1, THEM5, ENSG00000227487, ENSG00000283052, RRAS2, SLC9D1,
TEDC2, MIR3945, LINC00933, TNS1, OSBPL1A, AP001267.1, B4GALT1-AS1, ADAMTS7, AC073342.2, SPRY3, MT-TG, LRRC58, TMSB15B, ISY1, AC025031.4, AP003354.1, MVD, ENSG00000272410, SNORD1B, AP005264.1, TSLIG1, AC009118.1, MIR602, LINC01300, LINC02268
